OTX2 (Homo sapiens): relations recorded in MSigDB transcription factor motif sets

OTX2 has its expression controlled by ALX1; AR; ATP12A; BPTF; CEBPA; DBP; EN1; FOXA1; FOXA2; FOXC1; FOXD3; FOXF2; FOXI1; FOXJ1; FOXJ2; FOXO3; FOXO4; FOXQ1; GATA1; GATA4; GATA6; HLF; HNF1A; HOXA4; HOXA9.
OTX2 has its expression controlled by HSF1; HSF2; LEF1; LHX3; LMO2; MAZ; MECOM; MEIS1; NKX2-1; NR1H4; NR3C1; ONECUT1; PAX4; PBX1; PCBP1; PDX1; PGR; PITX2; POU1F1; POU2F1; POU3F1; POU3F2; POU6F1; PRRX2; RREB1.
OTX2 has its expression controlled by SMAD1; SMAD3; SMAD4; SP3; TCF3; TEAD1; TLX2; TP53; TRAF4; VSX1; YY1; ZEB1.